PFOCR Pathway Figure Associations 2024
Organism: Homo sapiens
Source: Harmonizome
Sets of genes/proteins extracted from pathway figures in research publications using optical character recognition, updated for 2024

PMC2818223__F2: CD28, CTNNB1, LRP5, LRP6, STAT3
  GSK3 regulation of STATs, Smads, Beta-catenin, and NFAT (Pathway Figure Optical Character Recognition, )
PMC10993426__F3: BAP1, GPX4, GSR, OTUB1, SLC7A11, TF
  Metabolites, metabolic pathways and related metabolic genes that play the roles in ferroptosis (Pathway Figure Optical Character Recognition, )
PMC2672430__F2: BNIP3, MT-CO2, EPO, IGF2, VHL
  Prodeath or Prosurvival: Two Facets of Hypoxia Inducible Factor-1 in Perinatal Brain Injury (Pathway Figure Optical Character Recognition, )
PMC11103679__F1: AR, SRC, TF
  Direct and indirect mechanisms of androgen signalling (Pathway Figure Optical Character Recognition, )
PMC2872012__F5: VPS29, VPS35, VPS72
  Detailed representation of the interactions between the components of the gene network (Pathway Figure Optical Character Recognition, )
PMC2002564__F1: EPHB4, FOXE1, SHH
  Arterial-venous specification in the developing embryo (Pathway Figure Optical Character Recognition, )
PMC2423668__F1: IRF3, MYD88, TRAF6
  Two branches of TLR downstream signaling (Pathway Figure Optical Character Recognition, )
PMC2577427__F9: MT-CO1, RHO, TPR
  Model depicting signaling pathways for TPR-mediated modulation of OLG development and function (Pathway Figure Optical Character Recognition, )
PMC10648512__F3: GSC, MTOR, PDK1, PTEN
  Effect of exosomes derived from glioma stem cells and containing miR-26a on the BBB (Pathway Figure Optical Character Recognition, )
PMC2879321__F1: EGFR, EGR1, GRB2, KY, MYD88, SRC
  Signal transduction induced in endothelial cells by growth factor receptors involved in angiogenesis (Pathway Figure Optical Character Recognition, )
PMC1964795__F5: BAD, BAX, MDM2, RHEB, TSC1, TSC2
  INHIBITION OF MAPK AND STIMULATION OF AKT KINASE SIGNALING PATHWAYS: TWO APPROACHES WITH THERAPEUTIC POTENTIAL IN THE TREATMENT OF NEURODEGENERATIVE DISEASE (Pathway Figure Optical Character Recognition, )
PMC10382489__F3: CUL1, MFN1, MFN2, PTMS, TXNIP
  PTMs involve some mechanisms in CVDs (Pathway Figure Optical Character Recognition, )
PMC2133163__F6: CRK, FOS, JUN
  Anchorage-dependent cell growth (Pathway Figure Optical Character Recognition, )
PMC204456__F5: CIRSR, EGFR, GRB2, HEG1
  Activated EGL-15 FGF receptor promotes protein degradation in muscles of Caenorhabditis elegans (Pathway Figure Optical Character Recognition, )
PMC1797633__F1: EIF2A, IFNGR1, IRF3, STAT1, STAT2, TLR3
  Strategies of the different HCV proteins to antagonize IFN therapy (Pathway Figure Optical Character Recognition, )
PMC3160786__F2: MPI, RHEB, TSC2
  Amino acids sensing of mTORC1u2003Rag-Ragulator-dependent mTORC1 activation in response to amino acid (Pathway Figure Optical Character Recognition, )
PMC2967529__F8: FGF10, FGF8, FGFR2, PDLIM7, TBX5
  Model for vertebrate limb induction and outgrowth (Pathway Figure Optical Character Recognition, )
PMC11003953__F2: BDNF, GDNF, PYY, TGFB1
  Relationship Between Short-chain Fatty Acids and Parkinson’s Disease: A Review from Pathology to Clinic (Pathway Figure Optical Character Recognition, )
PMC11065698__F1: LTA4H, LTB, LTC4S, MGST2
  5-LO-dependent oxylipin formation from ARA, EPA and DHA (Pathway Figure Optical Character Recognition, )
PMC10982327__F2: FAS, SMAD2, SMAD3, SMAD4, SRC
  Molecular pathways involved in animal glaucoma models at the level of retinal ganglion cell (Pathway Figure Optical Character Recognition, )
PMC1797319__F1: CIT, MAL
  Shewanella oneidensis MR-1 anaerobic carbon metabolism pathway (Pathway Figure Optical Character Recognition, )
PMC3237908__F4: BAX, BID, ENDOG, FADD
  Schematic diagram shows the possible effect of xanthones on the apoptosis pathways (Pathway Figure Optical Character Recognition, )
PMC3243113__F10: ATF4, ATF6, TRAF2
  MULTIPLE WAYS TO DIE: DELINEATION OF THE UNFOLDED PROTEIN RESPONSE AND APOPTOSIS INDUCED BY SURFACTANT PROTEIN C BRICHOS MUTANTS (Pathway Figure Optical Character Recognition, )
PMC11037034__F3: IL32, MYD88, SMAD2, TLR4
  Novel milestones for early esophageal carcinoma: From bench to bed (Pathway Figure Optical Character Recognition, )
PMC2679155__F1: ILK, NCK2, PTEN
  Integrin-RTK signaling (Pathway Figure Optical Character Recognition, )
PMC2728081__F2: BCR, LYN, PI3, SYK
  Regulation of B-cell entry into the cell cycle (Pathway Figure Optical Character Recognition, )
PMC3129465__F2: CCL26, FLG, TGFB1, TSLP, WDR36
  Genetic dissection of eosinophilic esophagitis provides insight into disease pathogenesis and treatment strategies (Pathway Figure Optical Character Recognition, )
PMC10570830__F2: BIN2, COP1, DDB1, DET1
  PIFs are the key regulators of skotomorphogenesis (Pathway Figure Optical Character Recognition, )
PMC3225028__F2: EGR1, STIM1, WT1
  WT1/EGR1-mediated Control of STIM1 Expression and Function in Cancer Cells (Pathway Figure Optical Character Recognition, )
PMC1526619__F2: SMAD2, SMAD3, SMAD4
  The canonical transforming growth factor (TGF)B/Smad signaling pathway (Pathway Figure Optical Character Recognition, )
